DGIdb Drug Targets 2026
Organism: Homo sapiens
Source: Harmonizome
Sets of proteins targeted by drugs by data aggregation

## CHLORZOXAZONE
A member of the class of 1,3-benzoxazoles that is 1,3-benzoxazol-2-ol in which the hydrogen atom at position 5 is substituted by chlorine. A centrally acting muscle relaxant with sedative properties, it is used for the symptomatic treatment of painful muscle spasm. (Chemical Entities of Biological Interest Ontology, CHEBI_3655)
Genes: CYP3A43, KCNN4, KCNMA1, CYP1A2

## MESULERGINE
A member of the class of ergot alkaloids that is known to act on serotonin and dopamine receptors. (Chemical Entities of Biological Interest Ontology, CHEBI_73378)
Genes: HTR6, HTR7, HTR2B, HTR2C, HTR2A

## ARTESUNATE
Genes: IKBKG, CYP2A6, ATP2A1, NFKB2, RELA, NFKB1

## COMPOUND 2Q [PMID: 30986068]
Genes: PIK3CD, PIK3CB, PIK3CG, PIK3CA

## CEPHALEXIN ANHYDROUS
Genes: ABCC3, ABCC4, HLA-A, ABCC2, EHMT2

## CYCLOBENZAPRINE HYDROCHLORIDE
Genes: HTR2C, APEX1, HTR2A, KCNH2, EHMT2

## LURASIDONE HYDROCHLORIDE
Genes: HTR7, ADRA2C, DRD2, HTR2A, ADRA2A, HTR1A

## SKA-31
Genes: KCNN3, KCNN2, KCNN4, KCNN1

## (RS)-(TETRAZOL-5-YL)GLYCINE
Genes: GRIN1, GRIN2D, GRIN2C, GRIN2A, GRIN2B

## VER-3323
Genes: HTR2B, HTR2C, HTR2A, ATXN2, CYP1A2, CYP2D6

## GALLIC ACID METHYL ESTER
Genes: GFER, APEX1, KDM4E, BAZ2B, KDM4A, EHMT2

## TGX-221
Genes: PTEN, BRAF, JAK2, PIK3CD, PIK3CB, PIK3CA

## DERRUBONE
Genes: HSP90AB1, HSP90AA1, MAPK1, HPGD, MAPT, CYP3A4

## IMATINIB MESYLATE
Genes: BCR, RAD52, ABL1, PDGFRB, KIT, IDH1

## TROLEANDOMYCIN
Genes: MRPL36, RPSA, CYP2C9, CYP1A2, CYP2D6, CYP3A4

## 5-QUINOXALIN-6-YLMETHYLENE-THIAZOLIDINE-2,4-DIONE
Genes: PIK3CD, PIK3CB, MTOR, PIK3CG, PIK3CA

## ATX-II
Genes: SCN3A, SCN2A, SCN4A, SCN8A, SCN1A, SCN5A

## BUTAMBEN
Genes: BMP2, TRPV4, TRPA1, CYP1A2, CYP3A4, AR

## CARBETAPENTANE CITRATE
Genes: PLIN1, SIGMAR1, KCNH2, KDM4A, CYP2D6, CYP3A4

## ZOXAZOLAMINE
A benzoxazole that has formula C7H5ClN2O. (Chemical Entities of Biological Interest Ontology, CHEBI_35053)
Genes: CYP2C9, CYP2C19, CYP1A2, CYP2D6, CYP3A4

## INDAPAMIDE
Genes: TRIB3, NAPEPLD, KCNQ1, SLC12A3, KCNE1, APEX1

## CHEMBL:CHEMBL1492017
Genes: MDM2, AGTR1, OPRK1, HIF1A, ATAD5, NFE2L2

## SIBUTRAMINE
Genes: GNB3, SLC6A4, SLC6A2, SLC6A3, CYP2B6

## [18F]FLUOROETHYLFLUMAZENIL
Genes: GABRA4, GABRA6, GABRA3, GABRA5, GABRA2, GABRA1

## HYDRALAZINE HYDROCHLORIDE
Genes: SMN2, SMN1, PPARD, KDM4E, TP53, CYP3A4

## LERCANIDIPINE HYDROCHLORIDE
Genes: CACNA1F, CACNA1D, CACNA1S, CACNA1C, AR

## COMPOUND 41 [PMID: 31855425]
Genes: PIK3C3, PIK3CD, PIK3CB, PIK3CG, PIK3CA

## DELAVIRDINE
Genes: ABCC3, ABCC2, ABCC1, ABCG2, ABCB1

## LORNOXICAM
Genes: COX8A, PTGS1, CYP2C9, PTGS2, POLI

## BERGAMOTTIN
Genes: BACE1, TSHR, CYP2C9, CYP3A4, CYP2C19, CYP2D6

